# regulation of rhodopsin mediated signaling pathway (GO:0022400)

Organism: Homo sapiens
Source: miEAA, GO Annotations indirect mature

microRNAs (128):
hsa-miR-3124-3p hsa-miR-30d-5p hsa-miR-16-5p hsa-miR-4662a-5p hsa-miR-3135b hsa-miR-5703 hsa-miR-1286 hsa-miR-646 hsa-let-7a-2-3p hsa-miR-4705 hsa-miR-873-5p hsa-miR-15b-5p hsa-miR-93-5p hsa-miR-15a-5p hsa-miR-17-5p hsa-miR-4695-5p hsa-miR-23b-3p hsa-miR-340-3p hsa-miR-548e-3p hsa-miR-106a-5p hsa-miR-4685-5p hsa-miR-181d-5p hsa-miR-4673 hsa-miR-376a-3p hsa-miR-513b-5p
hsa-miR-520d-3p hsa-miR-6827-3p hsa-miR-4524b-5p hsa-miR-6511a-5p hsa-miR-1910-3p hsa-miR-5693 hsa-miR-4310 hsa-miR-193b-3p hsa-miR-520b-3p hsa-miR-372-3p hsa-miR-6776-5p hsa-miR-24-3p hsa-miR-19b-3p hsa-miR-3714 hsa-miR-7113-5p hsa-miR-520c-3p hsa-miR-219b-3p hsa-miR-302e hsa-miR-520a-3p hsa-miR-6727-3p hsa-miR-4279 hsa-miR-7106-3p hsa-miR-6853-3p hsa-miR-107 hsa-miR-6823-5p
hsa-miR-4284 hsa-miR-373-3p hsa-miR-575 hsa-miR-7157-5p hsa-miR-6858-3p hsa-miR-548an hsa-miR-2116-3p hsa-miR-106b-5p hsa-miR-4434 hsa-miR-6771-3p hsa-miR-186-5p hsa-miR-512-3p hsa-miR-1206 hsa-miR-1976 hsa-miR-6837-5p hsa-let-7g-3p hsa-miR-181c-5p hsa-miR-103b hsa-miR-6838-5p hsa-miR-548f-3p hsa-miR-4722-3p hsa-miR-520e-3p hsa-miR-6747-3p hsa-miR-181b-5p hsa-miR-195-5p
hsa-miR-548c-3p hsa-miR-302a-3p hsa-miR-493-5p hsa-miR-4676-5p hsa-miR-526b-3p hsa-miR-4755-3p hsa-miR-5009-3p hsa-miR-4645-5p hsa-miR-6778-3p hsa-miR-4516 hsa-miR-103a-3p hsa-miR-5582-3p hsa-miR-302b-3p hsa-miR-6811-5p hsa-miR-4802-3p hsa-miR-1287-5p hsa-miR-20a-5p hsa-miR-302d-3p hsa-miR-4716-5p hsa-miR-548ar-3p hsa-miR-6499-3p hsa-miR-376b-3p hsa-miR-548az-3p hsa-miR-4524a-5p hsa-miR-181a-5p
hsa-miR-302c-3p hsa-miR-4437 hsa-miR-148a-5p hsa-miR-7977 hsa-miR-424-5p hsa-miR-6511b-5p hsa-miR-503-5p hsa-miR-143-5p hsa-miR-26b-5p hsa-let-7c-3p hsa-miR-6807-5p hsa-miR-20b-5p hsa-miR-615-3p hsa-miR-744-5p hsa-miR-384 hsa-miR-5584-3p hsa-miR-497-5p hsa-miR-548a-3p hsa-miR-6128 hsa-miR-5587-5p hsa-miR-122-3p hsa-miR-2467-5p hsa-miR-6781-5p hsa-miR-519d-3p hsa-miR-4531
hsa-miR-3685 hsa-miR-4722-5p hsa-miR-4684-5p
